cellular response to salt
Rattus norvegicus, Gene Ontology annotations

Any process that results in a change in state or activity of a cell (in terms of movement, secretion, enzyme production, gene expression, etc.) as a result of a salt stimulus.

Identifier: GO:1902075
Parent terms: is a cellular response to chemical stimulus; is a response to salt
Child terms with annotated genes: cellular response to sodium arsenite (6); cellular response to sodium phosphate (2)
Aspect: biological process
Evidence codes: IEP expression pattern

Genes annotated directly (1):
- Xpo1 (exportin 1): involved in, IEP PMID:27013579

Further genes annotated to more specific terms (8):
- Atg7 (autophagy related 7)
- Daxx (death-domain associated protein)
- Enpp1 (ectonucleotide pyrophosphatase/phosphodiesterase 1)
- Grp (gastrin releasing peptide)
- Hnrnpa1 (heterogeneous nuclear ribonucleoprotein A1)
- Hsf1 (heat shock transcription factor 1)
- Mapk13 (mitogen activated protein kinase 13)
- Zc3h12a (zinc finger CCCH type containing 12A)
